Organism: Homo sapiens
Source: ChEA3 tissue library, muscle
Content: genes co-expressed with the factor in samples of this tissue

Co-expressed genes (300):
DEDD2 SERPINC1 TNK1 TIGD3 NHLH1 ALOXE3 LGI3 DHDH EVPLL TEX19 HCG4P8 CRYBA4 OC90 TMEM95 TUBB8P7 OR7E35P LL0XNC01-16G2.1 DMRTB1 NUDC FMR1NB NANOS2 RPS5P7 KRTAP10-7 RP11-751L19.1 RP11-529A4.12
HLA-G HTR3C THOC6 CRYBB2 NPBWR1 AP000593.5 CABP2 RP1-37N7.5 PLA2G12B PNLDC1 U82695.5 CFAP53 HSPA6 XRCC6P1 KRTAP10-4 RP1-102G20.2 CFAP144P1 CHRNA2 CRLF2 NLRP7 ATP2B3 HSPD1P10 MAEA CIR1P2 RIPPLY1
VCX3A MYLKP1 HMGB1P26 ZFAND2A RP11-505O17.1 TPSP2 OR7E11P DHX34 PRR30 TEKT3 RP11-358N4.3 CCDC187 PRSS29P DNMT3L VCX TRIML2 TUBB8P8 KRT18P3 TMPRSS9 PHYHIP KRT78 OR14I1 AP000648.6 FOXJ1 TULP2
CRTC2 NANOS3 SERINC4 IGBP1P4 SLC25A41 KRTAP10-3 IMPDH1P10 MRGPRX2 NPC1L1 ACSM1 RLN3 HSPA7 PLK5 RP11-434D2.11 FAM53A SART1 INAFM1 ERICH5 SELPLG AC114814.2 KRTAP19-5 RP11-720N19.1 RP11-358N4.6 HSPH1 MTND5P11
HSPA1L CD1A EDN2 KRT18P16 AC226119.4 MTND4P24 SLC22A1 MGAT5B PRM1 PRSS55 GIP TARM1 MMP25 GALNT9 PPP1R15A RP11-616M22.9 DNAAF3 GLOD5 FAM90A1 HMOX1 KRT8P23 ASPHD2 SSTR3 TCERG1L TAF7L
DNAI2 CFAP184 BFSP1 FKBP6 KCNIP3 PUDPP3 TRIM64DP IFNL2 CACYBP PKD2L1 NSG2 AHSA1 PLA2G1B KRT18P48 BTN1A1 STIP1 OPN1MW2 C19orf38 PROZ TSPYL2 NAP1L4P2 AMYP1 PRKD2 AL513523.1 AL513523.2
PRKCG IL31 DRD5 CCDC9 RCC2P3 ZSWIM3 SUGP1 LHX5 CTB-60E11.11 SCAF1 NAPSA LELP1 LIN37 ZGPAT RP11-309L24.6 RP11-727F15.14 IL12A HSD17B1P1 FBXL14 VSTM1 SCGB1D4 TNN ZNF575 CREB3L3 DMP1
TMPOP1 PCNPP3 AC112497.1 CFAP57 RANGAP1 RP11-807H22.5 ARL14 ASPDH PGBP SYT3 NPIPB7 DNAH17 NEK11 RAP2CP1 CTC-661I16.2 SSX4 SSX4B RP11-540D14.8 WAS TSSK6 IL20 TUBB8 ATG4B ZNRF4 RP11-157F24.1
MOGAT2 UBALD1 CCDC85B RP5-994D16.12 OSGIN1 RP11-644F5.15 ACTRT2 TAF7 RSRC2 ADM5 DDX39A STX4 CXXC1 LACTBL1 MTCO3P22 RP11-54F2.1 RP6-43L17.2 SLC39A4 ABHD17AP4 GLT6D1 APC2 TSGA10IP RP11-382N13.3 KRT18P17 TRBV30
TMEM79 RP11-339F13.2 SDR42E2 SLC2A7 HBZP1 RP11-435I10.5 MFAP1P1 IRF3 AC015922.5 SETP7 YPEL5P3 MIA-RAB4B RDH12 GSTA7P MED15 CHCHD3P3 MBOAT7 RNF126P1 RP11-400G3.5 MEIOSIN DHRS12 BICRA CRYBG2 RNF185 AC092066.6
UGT1A9 CALR3 UBE2V1P4 RP11-613M5.1 RP11-434D2.9 CARD11 HMGB3P22 HNRNPCL4 TM4SF4 CH17-39B16.2 IFITM5 RP11-134L4.2 AC255093.1 RP11-638L3.4 KRT28 CRYBB1 RPS3AP33 RP11-504E21.1 XXBAC-B33L19.15 ALDOB AP5Z1 RAB17 CFAP210 HMGB3P2 POU2F2
THAP4 BAG3 RP11-108O10.8 GADD45B HNRNPA1P12 RP11-578F21.2 GBA3 RP11-564P9.1 CLDND2 AL137860.1 ZBTB46 MAFG CTD-2006C1.10 CGA GADD45G MTND4P12 RP11-795H16.2 MRPL18 HSPE1 EEF1E1-BLOC1S5 UGT1A10 DRAP1 HAUS6P3 PDE6G IFNL1

Transcription factor: MEF2B (myocyte enhancer factor 2B)
